PMC7425605-12964 2020 624 MOESM3 ESM.docx-0-CDK4 CDK4
Homo sapiens, Enrichr library Rummagene kinases

Study: PMC7425605
Set type: gene sets mined from supplementary tables of open-access papers
Resource: https://rummagene.com/

Genes (20):
- CDK6 (cyclin dependent kinase 6)
- CDK7 (cyclin dependent kinase 7)
- CDKN1A (cyclin dependent kinase inhibitor 1A)
- CDKN2A (cyclin dependent kinase inhibitor 2A)
- CDKN2B (cyclin dependent kinase inhibitor 2B)
- CHEK1 (checkpoint kinase 1)
- E2F1 (E2F transcription factor 1)
- E2F2 (E2F transcription factor 2)
- E2F3 (E2F transcription factor 3)
- E2F4 (E2F transcription factor 4)
- E2F5 (E2F transcription factor 5)
- EIF4EBP1 (eukaryotic translation initiation factor 4E binding protein 1)
- EIF4EBP2 (eukaryotic translation initiation factor 4E binding protein 2)
- ETS1 (ETS proto-oncogene 1, transcription factor)
- FBXW11 (F-box and WD repeat domain containing 11)
- FOXO1 (forkhead box O1)
- FOXO3 (forkhead box O3)
- FOXO4 (forkhead box O4)
- GADD45G (growth arrest and DNA damage inducible gamma)
- GATA4 (GATA binding protein 4)
